Compound: GI-557200
Species: Homo sapiens
Database: Probes & Drugs

Targets (4):
- RORC (RAR related orphan receptor C): biochemical pActivity 4.6
- ALDH1A1 (aldehyde dehydrogenase 1 family member A1): biochemical pActivity 6.95
- IMPA1 (inositol monophosphatase 1): biochemical pActivity 5.5
- LMNA (lamin A/C): biochemical pActivity 4.8
